ZIC5 (Zic family zinc finger 5)
Homo sapiens, ChEA3 tissue library, innate immunity

Content: genes co-expressed with the factor in samples of this tissue

Co-expressed genes (300):
TRIM2 DACH1 ZIC3 SOX9 TMEM47 TENM3 FZD3 ADGRL2 POU3F4 EFNB2 ERBB4 LRRC4C MN1 ABI2 VANGL2 POU3F2 FNBP1L FIGN ZIC1 NTRK2 WNT3 GRIA3 ZNF536 PGAP1 ADGRB3
PPP1R9A COL4A5 PFN2 VGLL3 RFX3 TOX3 CDH2 PAX3 FIBIN ROBO1 MYEF2 SLC35F1 MAP6 CTNND2 FAT3 LRP2 ADGRL3 NOS1AP WNK3 MID1 MPDZ GLI3 KIAA1549L CRISPLD1 ZNF608
QKI ZFHX4 MAGI3 AFDN RCN1 ASXL3 MAGI1 AKT3 CRB2 ST8SIA1 ANKRD50 RELN DZIP1 ENAH RFX4 ZNF532 GPM6B NBEA MAP2 MYH10 RUNX1T1 SGCB SCRN1 LIFR SOX11
NFIA DCX NOVA2 PTPN21 PCDHB10 SCN3A STOX2 ZNF711 JAM2 DCC LRCH2 TENM2 PNMA2 TMEM178B PARD3B KIF21A KIF1B DDAH1 CACHD1 PDE3A SEMA6A GRIA4 TMEFF1 CXXC4 WNT7A
AUTS2 CSRNP3 PCDHB2 LRRN3 ANK2 PPFIA2 TMEM132C TJP1 MEGF10 ELMOD1 LRP6 PODXL ZIC2 CXADR APP FLRT3 LRATD1 CLVS2 MBOAT2 MAPK10 RUFY3 SDK1 PDZRN3 PTPRD RBFOX2
PCDHA6 PEG3 CACNA2D1 PCDH7 NMNAT2 GOLGA2P10 EPB41L4B ZIC4 GPR161 POU3F3 SOX1 PLXNA2 GRIA1 PPP1R3C SYT11 RP3-403A15.5 UNC5D MCC PREX2 KIAA1549 SCHIP1 DCLK1 RCOR2 NAP1L1 MMP16
ROBO2 LRP4 ELAVL2 CNN3 DCLK2 PLCH1 GAB1 RCN2 DPP10 DLG5 NEUROG2 WASF3 SOX4 ADCY1 NEO1 IRS1 ARHGAP21 THSD7A PTPRG KIF5C CASK SMARCA1 MAP1B SLAIN1 TAGLN3
EDNRB NRG3 TMEM200C CHL1 ZNF521 NR3C2 CNTN4 GRID2 SERTAD4 EBF2 ST8SIA2 CADM3 YES1 YAP1 PAM NINL PCDHGB7 IGFBPL1 EGLN1 PCDH10 MEX3A CASD1 ARK2C ID4 PGAP4
PCDH17 COL11A1 AKAP6 RAB6B NCKAP1 SEPTIN3 NR2F2 FAM171A1 CCDC102B NOL4 PON2 TTC3 FAM171B PTPRF FGF11 SPTBN1 NCAM2 PTPRZ1 LRATD2 LRRN1 NPAS3 PAK3 PYGO1 SRGAP3 PABPC5
TFAP2B LRRC7 KIF3A SNAP91 PCDHB5 CDO1 FSTL5 NREP EN1 KIF5A ENOX1 WWTR1 RAB3C HMGN1 PRICKLE2 MSL1 IRX2 PCDHGB6 GAREM1 EPHA5 NUDT3 NOVA1 KIT TUBB2B IGDCC4
SYT1 SLC16A14 BNIP3 ZFYVE9 PCYT1B DLG2 CELSR2 NDFIP1 RBFOX1 BSN TENM1 KIAA0408 PLP1 HEY1 CNTN2 CBX1 ARL10 SCAMP1 DLG3 TEAD1 TCAF1 NADK2 SEPTIN11 EFNB3 ADCYAP1R1
PBX1 MMP15 AGAP1 TMEM65 IL17RD PTN RFTN2 LSM14A TMTC2 ARHGEF25 FBXO11 CNTN1 CNTNAP2 GPM6A ABAT LRRTM2 BICD1 KAZN PDE9A GOLGA6L9 ITSN1 NAP1L3 PLPPR5 SOBP COL1A2
